# GnRH secretion

Organism: Homo sapiens
Source: miEAA, KEGG mature

microRNAs (956):
hsa-let-7a-5p, hsa-let-7b-5p, hsa-let-7c-3p, hsa-let-7c-5p, hsa-let-7g-5p, hsa-miR-1-3p, hsa-miR-100-5p, hsa-miR-101-3p, hsa-miR-103a-3p, hsa-miR-105-5p, hsa-miR-106a-5p, hsa-miR-106b-5p, hsa-miR-107, hsa-miR-10b-5p, hsa-miR-1193, hsa-miR-1199-3p, hsa-miR-1200, hsa-miR-1202, hsa-miR-1207-3p, hsa-miR-1207-5p, hsa-miR-122-3p, hsa-miR-122-5p, hsa-miR-1224-3p, hsa-miR-1225-3p, hsa-miR-1226-3p,
hsa-miR-1226-5p, hsa-miR-1233-3p, hsa-miR-1234-3p, hsa-miR-1237-3p, hsa-miR-124-3p, hsa-miR-124-5p, hsa-miR-1244, hsa-miR-1245b-3p, hsa-miR-1245b-5p, hsa-miR-1247-3p, hsa-miR-1248, hsa-miR-1255a, hsa-miR-1255b-5p, hsa-miR-125a-3p, hsa-miR-125a-5p, hsa-miR-125b-5p, hsa-miR-126-3p, hsa-miR-1261, hsa-miR-1268a, hsa-miR-1268b, hsa-miR-127-5p, hsa-miR-1271-3p, hsa-miR-1273h-3p, hsa-miR-1277-5p, hsa-miR-128-3p,
hsa-miR-1285-3p, hsa-miR-129-5p, hsa-miR-1295b-5p, hsa-miR-1296-3p, hsa-miR-1296-5p, hsa-miR-1302, hsa-miR-1303, hsa-miR-1304-3p, hsa-miR-1306-5p, hsa-miR-1307-3p, hsa-miR-130a-3p, hsa-miR-130b-3p, hsa-miR-130b-5p, hsa-miR-132-3p, hsa-miR-133a-3p, hsa-miR-133b, hsa-miR-134-5p, hsa-miR-1343-3p, hsa-miR-1343-5p, hsa-miR-136-5p, hsa-miR-137-3p, hsa-miR-138-5p, hsa-miR-139-5p, hsa-miR-140-3p, hsa-miR-140-5p,
hsa-miR-142-3p, hsa-miR-142-5p, hsa-miR-143-3p, hsa-miR-143-5p, hsa-miR-144-5p, hsa-miR-145-5p, hsa-miR-146a-5p, hsa-miR-146b-5p, hsa-miR-1470, hsa-miR-148a-5p, hsa-miR-148b-3p, hsa-miR-149-3p, hsa-miR-149-5p, hsa-miR-150-5p, hsa-miR-151a-3p, hsa-miR-151a-5p, hsa-miR-151b, hsa-miR-152-3p, hsa-miR-1537-5p, hsa-miR-154-3p, hsa-miR-155-5p, hsa-miR-15a-5p, hsa-miR-15b-5p, hsa-miR-16-5p, hsa-miR-17-3p,
hsa-miR-17-5p, hsa-miR-181a-2-3p, hsa-miR-181a-5p, hsa-miR-181b-2-3p, hsa-miR-181b-3p, hsa-miR-181b-5p, hsa-miR-181c-3p, hsa-miR-181c-5p, hsa-miR-181d-3p, hsa-miR-181d-5p, hsa-miR-1827, hsa-miR-183-5p, hsa-miR-184, hsa-miR-185-3p, hsa-miR-185-5p, hsa-miR-186-3p, hsa-miR-186-5p, hsa-miR-187-3p, hsa-miR-188-5p, hsa-miR-18a-3p, hsa-miR-18b-3p, hsa-miR-1908-3p, hsa-miR-1909-3p, hsa-miR-190a-3p, hsa-miR-1912-3p,
hsa-miR-1913, hsa-miR-1914-3p, hsa-miR-1914-5p, hsa-miR-192-3p, hsa-miR-192-5p, hsa-miR-193a-3p, hsa-miR-193a-5p, hsa-miR-193b-3p, hsa-miR-193b-5p, hsa-miR-194-3p, hsa-miR-195-5p, hsa-miR-196a-5p, hsa-miR-196b-3p, hsa-miR-196b-5p, hsa-miR-197-3p, hsa-miR-1976, hsa-miR-199a-3p, hsa-miR-199a-5p, hsa-miR-19a-3p, hsa-miR-19a-5p, hsa-miR-19b-1-5p, hsa-miR-19b-2-5p, hsa-miR-19b-3p, hsa-miR-200b-3p, hsa-miR-200c-3p,
hsa-miR-203a-3p, hsa-miR-203a-5p, hsa-miR-203b-3p, hsa-miR-204-3p, hsa-miR-204-5p, hsa-miR-2052, hsa-miR-2053, hsa-miR-2054, hsa-miR-206, hsa-miR-208a-3p, hsa-miR-208b-3p, hsa-miR-20a-5p, hsa-miR-20b-5p, hsa-miR-21-5p, hsa-miR-210-3p, hsa-miR-211-5p, hsa-miR-2110, hsa-miR-2113, hsa-miR-2115-3p, hsa-miR-2115-5p, hsa-miR-2117, hsa-miR-214-3p, hsa-miR-214-5p, hsa-miR-215-5p, hsa-miR-216b-5p,
hsa-miR-217-5p, hsa-miR-218-1-3p, hsa-miR-218-2-3p, hsa-miR-218-5p, hsa-miR-219b-3p, hsa-miR-22-3p, hsa-miR-221-3p, hsa-miR-221-5p, hsa-miR-222-3p, hsa-miR-223-5p, hsa-miR-224-5p, hsa-miR-2276-3p, hsa-miR-2276-5p, hsa-miR-2278, hsa-miR-2392, hsa-miR-23a-3p, hsa-miR-23b-3p, hsa-miR-24-3p, hsa-miR-2467-3p, hsa-miR-25-3p, hsa-miR-25-5p, hsa-miR-2681-5p, hsa-miR-2682-3p, hsa-miR-2682-5p, hsa-miR-26a-5p,
hsa-miR-26b-5p, hsa-miR-27a-3p, hsa-miR-27a-5p, hsa-miR-27b-3p, hsa-miR-28-5p, hsa-miR-2861, hsa-miR-296-3p, hsa-miR-297, hsa-miR-299-5p, hsa-miR-29a-3p, hsa-miR-29a-5p, hsa-miR-29b-1-5p, hsa-miR-29b-2-5p, hsa-miR-29b-3p, hsa-miR-29c-3p, hsa-miR-300, hsa-miR-301a-3p, hsa-miR-301b-3p, hsa-miR-302a-3p, hsa-miR-302a-5p, hsa-miR-302b-3p, hsa-miR-302c-3p, hsa-miR-302d-3p, hsa-miR-302e, hsa-miR-3065-3p,
hsa-miR-30a-3p, hsa-miR-30a-5p, hsa-miR-30c-5p, hsa-miR-30d-3p, hsa-miR-30d-5p, hsa-miR-30e-3p, hsa-miR-3116, hsa-miR-3119, hsa-miR-3123, hsa-miR-3124-3p, hsa-miR-3125, hsa-miR-3126-3p, hsa-miR-3130-3p, hsa-miR-3130-5p, hsa-miR-3134, hsa-miR-3135b, hsa-miR-3140-3p, hsa-miR-3142, hsa-miR-3143, hsa-miR-3147, hsa-miR-3148, hsa-miR-3150a-3p, hsa-miR-3150b-3p, hsa-miR-3152-3p, hsa-miR-3157-3p,
hsa-miR-3157-5p, hsa-miR-3160-5p, hsa-miR-3162-3p, hsa-miR-3163, hsa-miR-3170, hsa-miR-3175, hsa-miR-3176, hsa-miR-3179, hsa-miR-3180-5p, hsa-miR-3182, hsa-miR-3183, hsa-miR-3184-5p, hsa-miR-3187-5p, hsa-miR-3190-3p, hsa-miR-3190-5p, hsa-miR-3191-3p, hsa-miR-3191-5p, hsa-miR-3192-5p, hsa-miR-32-3p, hsa-miR-32-5p, hsa-miR-3202, hsa-miR-320a-3p, hsa-miR-320b, hsa-miR-324-3p, hsa-miR-324-5p,
hsa-miR-326, hsa-miR-329-3p, hsa-miR-330-5p, hsa-miR-331-3p, hsa-miR-335-3p, hsa-miR-335-5p, hsa-miR-339-5p, hsa-miR-33a-5p, hsa-miR-33b-5p, hsa-miR-340-5p, hsa-miR-346, hsa-miR-34a-5p, hsa-miR-34b-3p, hsa-miR-34b-5p, hsa-miR-34c-5p, hsa-miR-3605-5p, hsa-miR-3606-3p, hsa-miR-3609, hsa-miR-361-3p, hsa-miR-361-5p, hsa-miR-3613-3p, hsa-miR-3614-3p, hsa-miR-3614-5p, hsa-miR-3616-3p, hsa-miR-3616-5p,
hsa-miR-362-3p, hsa-miR-362-5p, hsa-miR-3620-3p, hsa-miR-3621, hsa-miR-3622a-3p, hsa-miR-3622b-3p, hsa-miR-363-3p, hsa-miR-3649, hsa-miR-3650, hsa-miR-3652, hsa-miR-3658, hsa-miR-365a-3p, hsa-miR-365b-3p, hsa-miR-3662, hsa-miR-3663-5p, hsa-miR-3664-3p, hsa-miR-3666, hsa-miR-3667-3p, hsa-miR-367-3p, hsa-miR-3672, hsa-miR-3674, hsa-miR-3675-3p, hsa-miR-3678-3p, hsa-miR-3678-5p, hsa-miR-3680-3p,
hsa-miR-3682-5p, hsa-miR-3690, hsa-miR-3692-5p, hsa-miR-370-3p, hsa-miR-371a-3p, hsa-miR-371b-3p, hsa-miR-371b-5p, hsa-miR-372-3p, hsa-miR-373-3p, hsa-miR-374a-3p, hsa-miR-374b-5p, hsa-miR-375-3p, hsa-miR-376a-3p, hsa-miR-378a-3p, hsa-miR-378a-5p, hsa-miR-378b, hsa-miR-378c, hsa-miR-378d, hsa-miR-378e, hsa-miR-378f, hsa-miR-378h, hsa-miR-378i, hsa-miR-381-3p, hsa-miR-382-3p, hsa-miR-384,
hsa-miR-3910, hsa-miR-3913-3p, hsa-miR-3914, hsa-miR-3916, hsa-miR-3920, hsa-miR-3922-3p, hsa-miR-3922-5p, hsa-miR-3924, hsa-miR-3925-5p, hsa-miR-3927-3p, hsa-miR-3927-5p, hsa-miR-3934-5p, hsa-miR-3936, hsa-miR-3937, hsa-miR-3938, hsa-miR-3941, hsa-miR-3942-3p, hsa-miR-3943, hsa-miR-3972, hsa-miR-3976, hsa-miR-409-3p, hsa-miR-412-3p, hsa-miR-421, hsa-miR-422a, hsa-miR-423-3p,
hsa-miR-423-5p, hsa-miR-424-5p, hsa-miR-425-5p, hsa-miR-4252, hsa-miR-4253, hsa-miR-4254, hsa-miR-4256, hsa-miR-4257, hsa-miR-4261, hsa-miR-4262, hsa-miR-4270, hsa-miR-4271, hsa-miR-4277, hsa-miR-4279, hsa-miR-4283, hsa-miR-4284, hsa-miR-4286, hsa-miR-4287, hsa-miR-429, hsa-miR-4291, hsa-miR-4292, hsa-miR-4295, hsa-miR-4297, hsa-miR-4298, hsa-miR-4300,
hsa-miR-4301, hsa-miR-4310, hsa-miR-4312, hsa-miR-4313, hsa-miR-4314, hsa-miR-4317, hsa-miR-4324, hsa-miR-4325, hsa-miR-4328, hsa-miR-433-3p, hsa-miR-4420, hsa-miR-4424, hsa-miR-4425, hsa-miR-4430, hsa-miR-4433a-3p, hsa-miR-4436a, hsa-miR-4436b-5p, hsa-miR-4438, hsa-miR-4441, hsa-miR-4444, hsa-miR-4446-5p, hsa-miR-4450, hsa-miR-4454, hsa-miR-4455, hsa-miR-4467,
hsa-miR-4468, hsa-miR-4469, hsa-miR-448, hsa-miR-4480, hsa-miR-4482-5p, hsa-miR-4486, hsa-miR-4487, hsa-miR-4489, hsa-miR-4490, hsa-miR-4492, hsa-miR-4498, hsa-miR-449a, hsa-miR-449b-3p, hsa-miR-449c-5p, hsa-miR-4505, hsa-miR-450a-2-3p, hsa-miR-450b-5p, hsa-miR-4511, hsa-miR-4514, hsa-miR-4517, hsa-miR-451a, hsa-miR-451b, hsa-miR-452-5p, hsa-miR-4524a-5p, hsa-miR-4524b-5p,
hsa-miR-4534, hsa-miR-4537, hsa-miR-454-3p, hsa-miR-454-5p, hsa-miR-455-5p, hsa-miR-4632-3p, hsa-miR-4635, hsa-miR-4638-3p, hsa-miR-4638-5p, hsa-miR-4639-3p, hsa-miR-4640-3p, hsa-miR-4642, hsa-miR-4643, hsa-miR-4645-3p, hsa-miR-4645-5p, hsa-miR-4646-5p, hsa-miR-4649-5p, hsa-miR-4655-5p, hsa-miR-4659a-3p, hsa-miR-4659b-3p, hsa-miR-466, hsa-miR-4660, hsa-miR-4662a-5p, hsa-miR-4666b, hsa-miR-4667-3p,
hsa-miR-4667-5p, hsa-miR-4668-3p, hsa-miR-4672, hsa-miR-4673, hsa-miR-4675, hsa-miR-4680-5p, hsa-miR-4682, hsa-miR-4685-3p, hsa-miR-4686, hsa-miR-4688, hsa-miR-4689, hsa-miR-4690-3p, hsa-miR-4691-3p, hsa-miR-4691-5p, hsa-miR-4692, hsa-miR-4695-3p, hsa-miR-4698, hsa-miR-4700-5p, hsa-miR-4703-3p, hsa-miR-4708-5p, hsa-miR-4709-3p, hsa-miR-4709-5p, hsa-miR-4710, hsa-miR-4711-3p, hsa-miR-4718,
hsa-miR-4719, hsa-miR-4720-5p, hsa-miR-4721, hsa-miR-4722-3p, hsa-miR-4722-5p, hsa-miR-4723-3p, hsa-miR-4724-3p, hsa-miR-4725-3p, hsa-miR-4725-5p, hsa-miR-4731-5p, hsa-miR-4732-5p, hsa-miR-4741, hsa-miR-4742-3p, hsa-miR-4747-5p, hsa-miR-4750-3p, hsa-miR-4753-3p, hsa-miR-4753-5p, hsa-miR-4755-3p, hsa-miR-4755-5p, hsa-miR-4757-3p, hsa-miR-4761-3p, hsa-miR-4762-5p, hsa-miR-4763-3p, hsa-miR-4768-3p, hsa-miR-4770,
hsa-miR-4772-3p, hsa-miR-4774-5p, hsa-miR-4775, hsa-miR-4778-3p, hsa-miR-4779, hsa-miR-4780, hsa-miR-4781-3p, hsa-miR-4784, hsa-miR-4786-3p, hsa-miR-4786-5p, hsa-miR-4789-3p, hsa-miR-4789-5p, hsa-miR-4793-3p, hsa-miR-4793-5p, hsa-miR-4795-5p, hsa-miR-4796-3p, hsa-miR-4797-5p, hsa-miR-4799-3p, hsa-miR-4799-5p, hsa-miR-4803, hsa-miR-483-5p, hsa-miR-486-3p, hsa-miR-486-5p, hsa-miR-487a-3p, hsa-miR-487b-3p,
hsa-miR-488-5p, hsa-miR-490-5p, hsa-miR-491-5p, hsa-miR-492, hsa-miR-493-5p, hsa-miR-494-3p, hsa-miR-495-3p, hsa-miR-496, hsa-miR-497-5p, hsa-miR-498-5p, hsa-miR-4999-5p, hsa-miR-499a-3p, hsa-miR-499b-3p, hsa-miR-5000-3p, hsa-miR-5000-5p, hsa-miR-5001-3p, hsa-miR-5001-5p, hsa-miR-5003-3p, hsa-miR-5003-5p, hsa-miR-5004-3p, hsa-miR-5006-3p, hsa-miR-5006-5p, hsa-miR-5007-5p, hsa-miR-500a-3p, hsa-miR-500a-5p,
hsa-miR-500b-5p, hsa-miR-501-3p, hsa-miR-501-5p, hsa-miR-5010-3p, hsa-miR-5011-5p, hsa-miR-502-3p, hsa-miR-503-5p, hsa-miR-504-3p, hsa-miR-505-3p, hsa-miR-505-5p, hsa-miR-506-5p, hsa-miR-507, hsa-miR-508-5p, hsa-miR-5088-3p, hsa-miR-5089-5p, hsa-miR-510-5p, hsa-miR-5100, hsa-miR-511-3p, hsa-miR-511-5p, hsa-miR-512-3p, hsa-miR-512-5p, hsa-miR-513a-3p, hsa-miR-513a-5p, hsa-miR-513c-3p, hsa-miR-514a-5p,
hsa-miR-5189-5p, hsa-miR-518c-5p, hsa-miR-518d-5p, hsa-miR-518e-5p, hsa-miR-518f-5p, hsa-miR-5190, hsa-miR-5193, hsa-miR-5194, hsa-miR-5196-3p, hsa-miR-5196-5p, hsa-miR-519a-3p, hsa-miR-519a-5p, hsa-miR-519b-3p, hsa-miR-519b-5p, hsa-miR-519c-3p, hsa-miR-519c-5p, hsa-miR-519d-3p, hsa-miR-520a-3p, hsa-miR-520a-5p, hsa-miR-520b-3p, hsa-miR-520c-3p, hsa-miR-520c-5p, hsa-miR-520d-3p, hsa-miR-520e-3p, hsa-miR-520f-5p,
hsa-miR-520g-3p, hsa-miR-520g-5p, hsa-miR-520h, hsa-miR-522-5p, hsa-miR-523-5p, hsa-miR-525-3p, hsa-miR-525-5p, hsa-miR-526a-5p, hsa-miR-526b-3p, hsa-miR-541-3p, hsa-miR-542-3p, hsa-miR-543, hsa-miR-544b, hsa-miR-545-3p, hsa-miR-548a-5p, hsa-miR-548ab, hsa-miR-548ad-5p, hsa-miR-548ae-3p, hsa-miR-548ae-5p, hsa-miR-548ah-3p, hsa-miR-548ah-5p, hsa-miR-548aj-3p, hsa-miR-548ak, hsa-miR-548am-3p, hsa-miR-548am-5p,
hsa-miR-548an, hsa-miR-548ap-5p, hsa-miR-548aq-3p, hsa-miR-548aq-5p, hsa-miR-548ar-5p, hsa-miR-548as-5p, hsa-miR-548au-3p, hsa-miR-548au-5p, hsa-miR-548av-5p, hsa-miR-548ay-5p, hsa-miR-548b-3p, hsa-miR-548b-5p, hsa-miR-548bb-5p, hsa-miR-548c-3p, hsa-miR-548c-5p, hsa-miR-548d-5p, hsa-miR-548h-5p, hsa-miR-548i, hsa-miR-548j-3p, hsa-miR-548j-5p, hsa-miR-548k, hsa-miR-548l, hsa-miR-548o-5p, hsa-miR-548p, hsa-miR-548u,
hsa-miR-548w, hsa-miR-548x-3p, hsa-miR-548y, hsa-miR-550a-3-5p, hsa-miR-550a-3p, hsa-miR-550a-5p, hsa-miR-550b-2-5p, hsa-miR-552-3p, hsa-miR-552-5p, hsa-miR-557, hsa-miR-5579-3p, hsa-miR-5580-3p, hsa-miR-5581-5p, hsa-miR-5582-3p, hsa-miR-5582-5p, hsa-miR-5585-3p, hsa-miR-5586-3p, hsa-miR-5588-5p, hsa-miR-5589-3p, hsa-miR-5589-5p, hsa-miR-559, hsa-miR-5590-3p, hsa-miR-5591-3p, hsa-miR-5591-5p, hsa-miR-564,
hsa-miR-567, hsa-miR-568, hsa-miR-5683, hsa-miR-5685, hsa-miR-569, hsa-miR-5690, hsa-miR-5693, hsa-miR-5698, hsa-miR-5702, hsa-miR-573, hsa-miR-574-5p, hsa-miR-5787, hsa-miR-582-5p, hsa-miR-584-5p, hsa-miR-585-3p, hsa-miR-590-3p, hsa-miR-595, hsa-miR-599, hsa-miR-603, hsa-miR-605-3p, hsa-miR-6072, hsa-miR-6074, hsa-miR-6077, hsa-miR-6085, hsa-miR-6088,
hsa-miR-6089, hsa-miR-612, hsa-miR-6126, hsa-miR-613, hsa-miR-6131, hsa-miR-6134, hsa-miR-615-3p, hsa-miR-619-5p, hsa-miR-622, hsa-miR-623, hsa-miR-624-5p, hsa-miR-625-3p, hsa-miR-627-3p, hsa-miR-634, hsa-miR-637, hsa-miR-642a-3p, hsa-miR-642a-5p, hsa-miR-642b-3p, hsa-miR-642b-5p, hsa-miR-645, hsa-miR-646, hsa-miR-647, hsa-miR-6499-3p, hsa-miR-6503-3p, hsa-miR-6504-3p,
hsa-miR-6506-5p, hsa-miR-6507-5p, hsa-miR-6509-3p, hsa-miR-651-3p, hsa-miR-6512-3p, hsa-miR-6514-3p, hsa-miR-6516-3p, hsa-miR-6516-5p, hsa-miR-653-5p, hsa-miR-654-3p, hsa-miR-654-5p, hsa-miR-655-5p, hsa-miR-658, hsa-miR-660-3p, hsa-miR-661, hsa-miR-663a, hsa-miR-668-3p, hsa-miR-671-5p, hsa-miR-6716-5p, hsa-miR-6719-3p, hsa-miR-6720-5p, hsa-miR-6721-5p, hsa-miR-6722-3p, hsa-miR-6726-3p, hsa-miR-6726-5p,
hsa-miR-6727-3p, hsa-miR-6728-3p, hsa-miR-6729-5p, hsa-miR-6734-3p, hsa-miR-6734-5p, hsa-miR-6736-3p, hsa-miR-6738-5p, hsa-miR-6741-3p, hsa-miR-6742-3p, hsa-miR-6743-5p, hsa-miR-6747-3p, hsa-miR-6749-3p, hsa-miR-6752-3p, hsa-miR-6754-5p, hsa-miR-6756-3p, hsa-miR-6758-5p, hsa-miR-6763-5p, hsa-miR-6764-3p, hsa-miR-6765-3p, hsa-miR-6768-3p, hsa-miR-6769b-3p, hsa-miR-6770-3p, hsa-miR-6773-3p, hsa-miR-6777-3p, hsa-miR-6778-3p,
hsa-miR-6778-5p, hsa-miR-6779-3p, hsa-miR-6779-5p, hsa-miR-6780a-3p, hsa-miR-6780b-3p, hsa-miR-6780b-5p, hsa-miR-6781-3p, hsa-miR-6782-3p, hsa-miR-6783-3p, hsa-miR-6783-5p, hsa-miR-6786-3p, hsa-miR-6786-5p, hsa-miR-6787-3p, hsa-miR-6789-3p, hsa-miR-6789-5p, hsa-miR-6790-3p, hsa-miR-6791-3p, hsa-miR-6791-5p, hsa-miR-6792-3p, hsa-miR-6795-3p, hsa-miR-6803-3p, hsa-miR-6804-5p, hsa-miR-6807-5p, hsa-miR-6808-3p, hsa-miR-6809-3p,
hsa-miR-6810-5p, hsa-miR-6811-3p, hsa-miR-6813-5p, hsa-miR-6817-3p, hsa-miR-6821-3p, hsa-miR-6821-5p, hsa-miR-6824-3p, hsa-miR-6825-5p, hsa-miR-6827-5p, hsa-miR-6828-5p, hsa-miR-6829-3p, hsa-miR-6830-3p, hsa-miR-6830-5p, hsa-miR-6831-5p, hsa-miR-6832-5p, hsa-miR-6833-5p, hsa-miR-6838-5p, hsa-miR-6842-3p, hsa-miR-6845-3p, hsa-miR-6846-3p, hsa-miR-6847-3p, hsa-miR-6849-3p, hsa-miR-6852-5p, hsa-miR-6853-5p, hsa-miR-6855-5p,
hsa-miR-6856-5p, hsa-miR-6857-5p, hsa-miR-6858-5p, hsa-miR-6859-3p, hsa-miR-6859-5p, hsa-miR-6860, hsa-miR-6862-5p, hsa-miR-6864-3p, hsa-miR-6864-5p, hsa-miR-6865-3p, hsa-miR-6866-3p, hsa-miR-6866-5p, hsa-miR-6867-3p, hsa-miR-6867-5p, hsa-miR-6868-3p, hsa-miR-6869-5p, hsa-miR-6873-3p, hsa-miR-6875-3p, hsa-miR-6881-3p, hsa-miR-6883-3p, hsa-miR-6885-3p, hsa-miR-6887-3p, hsa-miR-6888-5p, hsa-miR-6889-3p, hsa-miR-6890-3p,
hsa-miR-6891-3p, hsa-miR-6892-3p, hsa-miR-6893-3p, hsa-miR-6894-5p, hsa-miR-7-1-3p, hsa-miR-7-5p, hsa-miR-708-3p, hsa-miR-708-5p, hsa-miR-7106-5p, hsa-miR-7107-5p, hsa-miR-7109-3p, hsa-miR-7110-3p, hsa-miR-7111-3p, hsa-miR-7113-3p, hsa-miR-7114-5p, hsa-miR-7151-3p, hsa-miR-7155-5p, hsa-miR-7157-5p, hsa-miR-7158-3p, hsa-miR-7161-5p, hsa-miR-7162-3p, hsa-miR-744-5p, hsa-miR-7515, hsa-miR-758-5p, hsa-miR-759,
hsa-miR-762, hsa-miR-764, hsa-miR-765, hsa-miR-766-3p, hsa-miR-767-5p, hsa-miR-769-5p, hsa-miR-7702, hsa-miR-7703, hsa-miR-7845-5p, hsa-miR-7848-3p, hsa-miR-7850-5p, hsa-miR-7854-3p, hsa-miR-7856-5p, hsa-miR-7973, hsa-miR-7977, hsa-miR-8054, hsa-miR-8068, hsa-miR-8073, hsa-miR-8076, hsa-miR-8077, hsa-miR-8082, hsa-miR-8088, hsa-miR-8089, hsa-miR-8485, hsa-miR-873-3p,
hsa-miR-873-5p, hsa-miR-877-3p, hsa-miR-877-5p, hsa-miR-885-3p, hsa-miR-888-3p, hsa-miR-889-3p, hsa-miR-890, hsa-miR-891a-3p, hsa-miR-892b, hsa-miR-892c-5p, hsa-miR-9-3p, hsa-miR-9-5p, hsa-miR-920, hsa-miR-922, hsa-miR-924, hsa-miR-92a-2-5p, hsa-miR-92a-3p, hsa-miR-92b-3p, hsa-miR-92b-5p, hsa-miR-93-3p, hsa-miR-93-5p, hsa-miR-935, hsa-miR-939-3p, hsa-miR-939-5p, hsa-miR-944,
hsa-miR-95-5p, hsa-miR-9500, hsa-miR-96-5p, hsa-miR-98-3p, hsa-miR-98-5p, hsa-miR-99a-5p
